Set: TG(15:0/18:3(6Z,9Z,12Z)/20:3n6)
Species: Homo sapiens
Database: Harmonizome dataset HMDB Metabolites of Enzymes
Link: http://www.hmdb.ca/metabolites/HMDB43441
Set type: metabolite
Association: protein-metabolite associations by manual literature curation
Measurement: association by literature curation

Genes (34):
APOA1, APOA4, APOA5, APOB, APOC3, APOE, CD36, CEL, CES1, CETP, CPT1A, CPT1B, CPT2, DGAT1, DGAT2, LIPA, LIPC, LIPE, LIPF, LIPG, LPL, MGLL, MOGAT1, MOGAT2, MOGAT3,
MTTP, P4HB, PLB1, PNLIP, PNLIPRP1, PNLIPRP2, PNPLA3, PNPLA4, SLC27A1
